CYB5 (Saccharomyces cerevisiae): relations recorded in curated interaction databases

CYB5 interacts with NOT3 (IntAct) [PMID 16554755].